microRNA: mmu-miR-1298-3p
Species: Mus musculus
Database: DIANA-TarBase v9

Targets supported by HITS-CLIP (5):
Appbp2, Cbx6, Irgm2, Tnfaip1, Zfp850
